Relations of Homo sapiens SLFNL1 in curated interaction databases, through Pathway Commons

SLFNL1 interacts with APP (BioGRID) [PMID 21832049]; HNRNPH1 (BioGRID) [PMID 26760575].